PMC5094973-oncotarget-07-35932-s004.xlsx-c2 Cp Biocarta V4 0 symbols-CHUK CHUK
Homo sapiens, Enrichr library Rummagene kinases

Study: PMC5094973
Set type: gene sets mined from supplementary tables of open-access papers
Resource: https://rummagene.com/

Genes (130):
ABCB4, ALAS2, ARRB1, BAG4, BCL2, C2, C9, CALM2, CAMK1G, CAMK2A, CAMK4, CARM1, CASP8, CASP9, CD2, CD28, CD3E, CD4, CD40, CD80, CDC25B, CDC34, CDK5R1, CDKN2A, CFTR,
CHEK2, CHUK, CKM, COL4A1, COL4A2, CPB2, CSF1R, CSK, CSNK1D, CSNK2A1, CSNK2A3, CYTH3, DFFA, DFFB, E2F1, EDNRB, EIF1, EIF2AK1, EP300, EPO, F2, F9, FAS, FOSL2, GATA3,
GCK, GNGT1, GRB2, GRIN2A, GSK3B, GSN, HK1, HRAS, IKBKG, IL12B, IL12RB1, IL3, IL3RA, ITGA1, ITGB1, JUN, KAT2B, KIF15, KLRD1, KNG1, LPAR2, LTA, MAP2K1, MAP3K5, MAPK14,
MAPK8, MAX, MCM4, MEF2C, MEF2D, MYT1, NFATC4, NOS3, NOTCH1, NR2F1, NSMAF, PAX3, PDGFRA, PDK2, PELP1, PGAM1, PGAM4, PLCB1, PPP1R12B, PPP2CA, PRKAG1, PRKAR1A, PRKAR2B, PRKCA, PRKCB,
PTEN, PTK2, RAB8A, RAF1, RELA, RPN1, SDHA, SELP, SHH, SNCA, SOD1, SRC, SRF, STAT3, STAT4, TERT, TFDP1, TFDP3, TFPI, TH, TIRAP, TNF, TREX1, TUBA1A, VCAM1,
WASF2, WASL, WNT1, ZAP70, ZBTB16
